mir-124
Mus musculus, miEAA, miRBase Family precursor

microRNAs (3):
- mmu-mir-124-1
- mmu-mir-124-2
- mmu-mir-124-3
